# TRAIL

Organism: Mus musculus
Source: Institute of Bioinformatics, Enrichment Map gene sets
Note: members projected from human orthologs

Genes (46):
- Aifm1 (apoptosis-inducing factor, mitochondrion-associated 1)
- Akt1 (Akt serine/threonine kinase 1)
- Apaf1 (apoptotic peptidase activating factor 1)
- Atm (ataxia telangiectasia mutated)
- Bak1 (BCL2-antagonist/killer 1)
- Bax (BCL2-associated X protein)
- Bcl10 (B cell leukemia/lymphoma 10)
- Bex3 (brain expressed X-linked 3)
- Bid (BH3 interacting domain death agonist)
- Casp1 (caspase 1)
- Casp2 (caspase 2)
- Casp3 (caspase 3)
- Casp7 (caspase 7)
- Casp8 (caspase 8)
- Cbl (Cbl proto-oncogene)
- Cflar (CASP8 and FADD-like apoptosis regulator)
- Chek2 (checkpoint kinase 2)
- Creb1 (cAMP responsive element binding protein 1)
- Ctnnb1 (catenin beta 1)
- Ctsb (cathepsin B)
- Dap3 (death associated protein 3)
- Diablo (diablo, IAP-binding mitochondrial protein)
- Fadd (Fas associated via death domain)
- H2ax (H2A.X variant histone)
- Ikbkg (inhibitor of kappaB kinase gamma)
- Irf5 (interferon regulatory factor 5)
- Map3k7 (mitogen-activated protein kinase kinase kinase 7)
- Mapk1 (mitogen-activated protein kinase 1)
- Mapk14 (mitogen-activated protein kinase 14)
- Mapk3 (mitogen-activated protein kinase 3)
- Mcl1 (myeloid cell leukemia sequence 1)
- Nfkb1 (nuclear factor of kappa light polypeptide gene enhancer in B cells 1, p105)
- Nfkbia (nuclear factor of kappa light polypeptide gene enhancer in B cells inhibitor, alpha)
- Parp1 (poly (ADP-ribose) polymerase family, member 1)
- Prkaa1 (protein kinase, AMP-activated, alpha 1 catalytic subunit)
- Prkdc (protein kinase, DNA activated, catalytic polypeptide)
- Rela (Rela proto-oncogene, NFKB subunit)
- Ripk1 (receptor (TNFRSF)-interacting serine-threonine kinase 1)
- Src (src proto-oncogene, non-receptor tyrosine kinase)
- Tnfrsf10b (tumor necrosis factor receptor superfamily, member 10b)
- Tnfrsf11b (tumor necrosis factor receptor superfamily, member 11b (osteoprotegerin))
- Tnfsf10 (tumor necrosis factor (ligand) superfamily, member 10)
- Tradd (TNFRSF1A-associated via death domain)
- Traf2 (TNF receptor-associated factor 2)
- Vdac1 (voltage-dependent anion channel 1)
- Xiap (X-linked inhibitor of apoptosis)
